# 2022-09-01 00:00:00

Organism: Homo sapiens
Source: miEAA, miRTarBase mature

microRNAs (3):
hsa-miR-320a-3p, hsa-miR-335-5p, hsa-miR-34a-5p
